# Heroin

Organism: Homo sapiens
Source: Harmonizome dataset CTD Gene-Chemical Interactions
Set type: chemical
Association: gene-chemical associations by manual literature curation
Measurement: association by literature curation

Genes (12):
BDNF, CASP3, CES1, CES2, DRD2, FOS, IFNG, IL10, IL2, IL4, NGF, TNF

Link: http://ctdbase.org/detail.go?type=chem&acc=D003932
